Organism: Rattus norvegicus
Source: Gene Ontology annotations
Aspect: biological process
Evidence codes: IBA biological aspect of ancestor; ISO sequence orthology; ISS sequence or structural similarity

Genes annotated directly (3):
- Casp8ap2 (caspase 8 associated protein 2): involved in, IBA; ISO
- Fas (Fas cell surface death receptor): involved in, ISO
- Faf1 (Fas associated factor 1): involved in, ISS; ISO

GO term: Fas signaling pathway
The series of molecular signals initiated by the binding of a ligand to a Fas receptor on the surface of the cell, and ending with the regulation of a downstream cellular process, e.g. transcription. Fas is a death domain-containing member of the tumor necrosis factor receptor (TNFR) superfamily.
Identifier: GO:0036337
Synonyms: Apo-1 signaling pathway; CD95 signaling pathway; Fas receptor signaling pathway; FasR signaling pathway
Parent terms: is a cell surface receptor signaling pathway
